OR2T2 (Homo sapiens): relations recorded in curated interaction databases

OR2T2 interacts with NME2P1 (BioGRID) [PMID 33961781].